Organism: Homo sapiens
Source: Enrichr library Rare Diseases AutoRIF Gene Lists
Set type: genes associated with a disease
Resource: https://amp.pharm.mssm.edu/geneshot/

Genes (27):
- BCR (BCR activator of RhoGEF and GTPase)
- CDH5 (cadherin 5)
- CHD4 (chromodomain helicase DNA binding protein 4)
- CHIA (chitinase acidic)
- CHST14 (carbohydrate sulfotransferase 14)
- COL13A1 (collagen type XIII alpha 1 chain)
- COL15A1 (collagen type XV alpha 1 chain)
- COL5A1 (collagen type V alpha 1 chain)
- COL5A2 (collagen type V alpha 2 chain)
- COL8A2 (collagen type VIII alpha 2 chain)
- CYP1B1 (cytochrome P450 family 1 subfamily B member 1)
- DSE (dermatan sulfate epimerase)
- FOXC1 (forkhead box C1)
- HP1BP3 (heterochromatin protein 1 binding protein 3)
- LOX (lysyl oxidase)
- MAF (MAF bZIP transcription factor)
- MC1R (melanocortin 1 receptor)
- NTN1 (netrin 1)
- PALM (paralemmin)
- PITX2 (paired like homeodomain 2)
- PRDM5 (PR/SET domain 5)
- RAB3GAP1 (RAB3 GTPase activating protein catalytic subunit 1)
- RXRA (retinoid X receptor alpha)
- SEC24D (SEC24 homolog D, COPII component)
- SLC39A13 (solute carrier family 39 member 13)
- TGFBI (transforming growth factor beta induced)
- ZNF469 (zinc finger protein 469)

Gene list: Brittle cornea syndrome
